# PMC9899501-NIHMS1869252-supplement-Table S4.xlsx-REACTOME UP 2 5-HAND1

Organism: Homo sapiens
Source: Enrichr library Rummagene signatures
Set type: gene sets mined from supplementary tables of open-access papers
Resource: https://rummagene.com/

Labelled up (140):
ABCA4, ACP3, ADARB1, ADGRG6, ALPK2, AMIGO2, ANGPTL2, ANO4, ANXA1, APLNR, ATP2B4, BAMBI, BMPER, BMPR2, CD55, CDCP1, CDH18, CFC1, CFC1B, CGNL1, COLEC12, CORO2A, CTTNBP2, CYP1B1, DACT1,
DKK1, DLGAP4, DLK1, DLX2, DLX5, DLX6, DOK4, ELMO1, ENG, ENPP2, EPAS1, EPHB2, FAM20A, FAM89A, FAT3, FLRT3, FREM2, FSCN1, GADD45A, GALNT10, GATA2, GATA3, GATA4, GPR155, GRHL3,
GSE1, H3C13, H3C14, H3C15, HAS2, HEY1, HEY2, HHIPL2, HTRA3, ID1, ID3, IER3, IGFBP7, IL6ST, KCNK5, KDM7A, KDR, KIF26B, KIFAP3, KIT, LEF1, LIFR, LIX1, LMOD2, LRCH1,
LRRC32, LRRN4, LYN, MAP3K5, MARK1, MEF2C, MFAP3, MFAP4, MINAR1, MSX1, MYOCD, NMNAT2, NOG, NRP1, NTS, OR5I1, PCDHB13, PCDHB8, PGF, PKP2, PLEKHA6, PLOD2, PLPPR5, PRKD1, PRRG4,
RGS4, RHOBTB3, RHOU, RND3, ROS1, RPS12, RUNX1T1, SDC4, SEMA3D, SERINC5, SERPINB9, SHB, SHD, SHISAL2B, SLC12A3, SLC16A3, SLC40A1, SLC7A5, SLCO2A1, SMAD6, SMAD7, SMAD9, SNAI1, SNAI2, SPRY4,
ST8SIA2, SUCO, SYDE2, TBX2, TBX20, TGFB1, TGFB3, TMEM154, TMEM158, TNFRSF19, TPM1, TRIM55, UBASH3B, UNC5B, UNC5C

Study: PMC9899501
